# cell-cell junction assembly

Organism: Arabidopsis thaliana
Source: Gene Ontology annotations
Aspect: biological process
Evidence codes: IBA biological aspect of ancestor; IDA direct assay

The aggregation, arrangement and bonding together of a set of components to form a junction between cells.

Genes annotated directly (6):
- AT1G14160 (Uncharacterized protein family (UPF0497)): involved in, IBA
- CASP2 (Uncharacterized protein family (UPF0497)): involved in, IDA PMID:21593871; IBA
- CASP4 (Uncharacterized protein family (UPF0497)): involved in, IDA PMID:21593871; IBA
- CASP3 (Uncharacterized protein family (UPF0497)): involved in, IDA PMID:21593871; IBA
- CASP5 (Uncharacterized protein family (UPF0497)): involved in, IDA PMID:21593871; IBA
- CASP1 (Uncharacterized protein family (UPF0497)): involved in, IDA PMID:21593871; IBA

Identifier: GO:0007043
Synonyms: intercellular junction assembly
Parent terms: is a cell junction assembly; is a cell-cell junction organization
